Organism: Homo sapiens
Source: Probes & Drugs

Targets (11):
- CLK2 (CDC like kinase 2): cellular pActivity 5.57
- HASPIN (histone H3 associated protein kinase): biochemical pActivity 8.0
- DYRK1B (dual specificity tyrosine phosphorylation regulated kinase 1B): cellular pActivity 5.67
- CLK3 (CDC like kinase 3): cellular pActivity 5.13
- CLK1 (CDC like kinase 1): biochemical pActivity 7.98; cellular pActivity 6.05
- GSK3B (glycogen synthase kinase 3 beta): biochemical pActivity 5.57
- DYRK1A (dual specificity tyrosine phosphorylation regulated kinase 1A): biochemical pActivity 7.2; cellular pActivity 6.4
- DYRK3 (dual specificity tyrosine phosphorylation regulated kinase 3): cellular pActivity 6.65
- DYRK2 (dual specificity tyrosine phosphorylation regulated kinase 2): biochemical pActivity 7.89; cellular pActivity 7.82
- DYRK4 (dual specificity tyrosine phosphorylation regulated kinase 4): cellular pActivity 6.23
- CLK4 (CDC like kinase 4): cellular pActivity 6.34

Compound: LDN-192960
